Human T-cell lymphotrophic virus type 1 (Caribbean isolate): curated Gene Ontology annotations
Source: UniProt-GOA
Evidence codes: EXP inferred from experiment; IDA direct assay; IMP mutant phenotype; IPI physical interaction

host cell cytoplasm (cellular component, GO:0030430)
- tax (Protein Tax-1): located in, IDA PMID:14679154

host cell nucleus (cellular component, GO:0042025)
- tax: located in, IDA PMID:14679154
- HBZ (HTLV-1 basic zipper factor): located in, EXP PMID:22434882; located in, EXP PMID:28768861

protein binding (molecular function, GO:0005515)
- tax: enables, IPI with UniProtKB:P26651 PMID:14679154; enables, IPI with UniProtKB:O14595 PMID:22458338; enables, IPI with UniProtKB:O14964 PMID:22458338
- HBZ: enables, IPI with UniProtKB:Q8N1K5 (occurs in cytoplasm) PMID:28046066
- P0C206 (Protein Rex): enables, IPI with UniProtKB:O14503 PMID:22458338; enables, IPI with UniProtKB:Q6PF05 PMID:22458338; enables, IPI with UniProtKB:Q8N448 PMID:22458338

cellular response to lipopolysaccharide (biological process, GO:0071222)
- tax: involved in, IMP PMID:14679154

negative regulation of gene expression (biological process, GO:0010629)
- tax: involved in, IMP PMID:14679154

regulation of mRNA stability (biological process, GO:0043488)
- tax: involved in, IMP PMID:14679154

symbiont-mediated suppression of host NF-kappaB cascade (biological process, GO:0085034)
- HBZ: involved in, IDA PMID:21552325
